# Gzf1 (GDNF-inducible zinc finger protein 1)

Organism: Mus musculus
Source: RegNetwork

Targets (1):
- Gdnf (glial cell line derived neurotrophic factor)
